Organism: Homo sapiens
Source: Enrichr library BioPlex 2017
Set type: proteins that physically interact with the named protein or belong to its complex
Resource: http://bioplex.hms.harvard.edu/

Genes (32):
- MT-ND5 (mitochondrially encoded NADH dehydrogenase 5)
- NDUFB5 (NADH:ubiquinone oxidoreductase subunit B5)
- NDUFV1 (NADH:ubiquinone oxidoreductase core subunit V1)
- CAMK2B (calcium/calmodulin dependent protein kinase II beta)
- NDUFAF1 (NADH:ubiquinone oxidoreductase complex assembly factor 1)
- NDUFV2 (NADH:ubiquinone oxidoreductase core subunit V2)
- NDUFS6 (NADH:ubiquinone oxidoreductase subunit S6)
- NDUFB1 (NADH:ubiquinone oxidoreductase subunit B1)
- NDUFA7 (NADH:ubiquinone oxidoreductase subunit A7)
- CAMK2G (calcium/calmodulin dependent protein kinase II gamma)
- NDUFB8 (NADH:ubiquinone oxidoreductase subunit B8)
- ECSIT (ECSIT signaling integrator)
- NDUFA12 (NADH:ubiquinone oxidoreductase subunit A12)
- NDUFB6 (NADH:ubiquinone oxidoreductase subunit B6)
- MT-ND4 (mitochondrially encoded NADH dehydrogenase 4)
- MT-ND1 (mitochondrially encoded NADH dehydrogenase 1)
- NDUFB9 (NADH:ubiquinone oxidoreductase subunit B9)
- NDUFS1 (NADH:ubiquinone oxidoreductase core subunit S1)
- NDUFA9 (NADH:ubiquinone oxidoreductase subunit A9)
- NDUFA3 (NADH:ubiquinone oxidoreductase subunit A3)
- NDUFS7 (NADH:ubiquinone oxidoreductase core subunit S7)
- ACAD9 (acyl-CoA dehydrogenase family member 9)
- NDUFS4 (NADH:ubiquinone oxidoreductase subunit S4)
- NDUFV3 (NADH:ubiquinone oxidoreductase subunit V3)
- NDUFS8 (NADH:ubiquinone oxidoreductase core subunit S8)
- NDUFB7 (NADH:ubiquinone oxidoreductase subunit B7)
- JOSD2 (Josephin domain containing 2)
- NDUFA1 (NADH:ubiquinone oxidoreductase subunit A1)
- NDUFC2 (NADH:ubiquinone oxidoreductase subunit C2)
- WAPL (WAPL cohesin release factor)
- NDUFS2 (NADH:ubiquinone oxidoreductase core subunit S2)
- NDUFB3 (NADH:ubiquinone oxidoreductase subunit B3)

Gene list: NDUFA8
